Organism: Homo sapiens
Source: BloodGen3 blood transcription modules
Method: co-expression across 16 blood transcriptome conditions

Genes (34):
PTPRA, SECISBP2L, NRDE2, YTHDF1, CD1D, LOC648176, SYS1, HDAC6, RASGRP2, CCDC97, UVRAG, TMEM80, DAXX, IL16, ANAPC5, VPS33B, TRAPPC2, BRF2, PEX19, CNOT10, STK11IP, CRAMP1, SON, APEH, NXF1,
PMM2, STIP1, POLDIP3, AGO1, C19orf25, HSP90AB1, ZFP91, CHD4, GPATCH3

Module: M15.34 T cells
Module aggregate: A6
